PTGES3L (Homo sapiens): relations recorded in curated interaction databases

PTGES3L interacts with PTPDC1 (BioGRID) [PMID 27432908]; SBF1 (BioGRID) [PMID 27432908].